Organism: Mus musculus
Source: MSigDB 2026.2.Mm, GO biological process

Members (80):
Fbxo31, Chek2, Hic1, Senp2, Mif, Pcbp4, Cdkn1a, Usp10, Zfp385a, Pml, Paxip1, Atrx, Cables2, Rbm38, Batf, Zmpste24, Pttg1ip, Tfap4, Smyd2, E2f7, Sirt1, Sp100, Ndufs6, Ndrg1, Npm1,
Twist1, Cd44, Bcl3, Hipk2, Ppm1d, Cradd, Rps6ka6, Spred1, Ddx5, Myo6, Psmd10, Kat5, Rbx1, Cops3, Kmt5a, Snai2, Foxo3, Pmaip1, Cdkn2a, Brca2, Triap1, Muc1, Ppp2r5c, Znhit1, Eef1e1,
Yju2, Mdm2, Snai1, Dyrk1a, Dyrk3, Casp2, Ankrd1, Trp53, Atm, Rps27l, Csprs, Rpl26, Prap1, Ufl1, Acer2, Kdm1a, Sesn2, Pla2r1, Mdm4, Ing4, Aars1, Cd74, Sox4, Spred2, Atr,
Marchf7, Slc39a13, Slc39a7, Foxm1, Pidd1

Set: GOBP_DNA_DAMAGE_RESPONSE_SIGNAL_TRANSDUCTION_BY_P53_CLASS_MEDIATOR
DNA damage response, signal transduction by p53 class mediator
Exact source: GO:0030330
